# protein-DNA complex disassembly (GO:0032986)

Organism: Rattus norvegicus
Source: miEAA, GO Annotations indirect mature

microRNAs (2):
rno-miR-18a-5p, rno-let-7a-5p
